# LINC01973

Organism: Homo sapiens
Source: Enrichr library lncHUB lncRNA Co-Expression
Set type: genes whose expression correlates most with the named gene across public RNA-seq samples
Resource: https://amp.pharm.mssm.edu/lnchub/

Genes (100):
OR4D11, OR2T27, SLC36A3, ZCCHC13, OR4D9, SPATA31D4, OR4K2, DEFB105A, OR51V1, CST8, OR6Q1, OR10K2, EXD1, OR10G3, LRRC74B, TRIM75, OR6S1, TEX54, OR2Z1, GOLGA6B, PRAMEF18, GLT6D1, GOLGA6A, OR10K1, SLC35G3,
SLC35G5, PCDHB1, KRTAP12-3, CYLC2, OR2T7, TAAR5, TMEM225, ADAM30, OR8B12, SLC19A4P, LINC02914, C20orf173, GOLGA8F, BECN2, OR8K1, GSTT4, OR10W1, OR5W2, OR1A2, SHOX, OR2F2, OR2T34, OR2S2, CRX, LYPD4,
DAOA, OR1A1, OR1N2, FAM221B, SUN5, C20orf203, OR6C65, GOLGA6D, DEFB116, OR2M7, OR52B2, CCT8L2, PROP1, OR2T3, OR9Q1, OR10C1, GOLGA8G, ZIM3, GOLGA6L2, OR4C5, OR4D5, OR5A1, OR2AT4, CBLL2, TMEM271,
NFILZ, SPATA3, GJD4, OR5AP2, OR6Y1, OR5BS1, SLC35G4, OR1K1, OR5C1, PRSS37, OR10P1, OR9Q2, KRTAP6-3, SPMAP1, OR13C8, CDCP2, OR2B3, CATSPERD, DUSP21, CATSPER4, OR2B11, ASB18, DKKL1, DEFB118, GOLGA6C
